Organism: Mus musculus
Source: Enrichr library Allen Brain Atlas
Set type: genes expressed above or below the brain average in a brain structure
Resource: http://www.brain-map.org/

Up-regulated or higher (301):
Stag2, Cplx3, Dio1, Nhej1, Mei1, Ccdc38, Polr2c, C2cd4c, Ovch2, Lamc2, Lct, Dydc1, Msr1, Morn2, Tnfrsf11a, Prpf40b, Or1b1, Exd1, Tnfaip3, Nkain3, Btn2a2, Abcb7, S100a6, Tbc1d21, KIAA0040,
Spo11, Pgpep1l, Cxcl2, Scn9a, Nlrc3, Reg4, TRIM6-TRIM34, Cyp7a1, Gabrr1, Edn1, Zfp467, Smarca4, Zfp41, Gys2, Gc, Ccl25, Btc, Papln, Adam28, OR13C8, Adgrf4, Wdr73, Plac8l1, Mzt1, C16ORF78,
Bpifb6, Cavin1, C19ORF18, Il36a, Iqcf5, Actn2, Fat4, Ripor3, Ca5b, Sox17, Wdr72, Slmap, Lypd6, CXORF66, Zfp296, OR3A3, Neurl2, Sema4c, Pkd1l1, Alas2, Klrg2, Marchf4, Il12rb1, Adam29, Fancc,
OR8H1, Notch3, Srd5a1, Gatc, Rhoc, Or56a4, Ifna4, Ubqln2, Tnfrsf14, Sec61b, Rnf144a, Rnase13, Il17d, Fgf8, Mynn, S100a8, ZNF616, Fcer2a, Smc4, Ripk2, Zfp64, Ankk1, Aloxe3, P2rx2, Nlrp12,
Ccin, Arhgap29, VN1R4, Rorb, Six5, Ifitm3, Fcgrt, Casp4, Rhcg, Hdac10, Tut4, Myocd, Tceal7, Frem2, Gucy2f, Mael, Tbpl2, Adh4, F8, Gpr33, Pygl, Or11h6, Yes1, CXORF23, Slc11a1,
Pawr, Cacna2d4, Egflam, Ceacam20, Or6a2, Tmprss15, Slc5a8, Itga8, Clu, Tbx22, Sephs1, Or6s1, C2ORF61, Krt36, Gpr55, OR1L6, Fam151b, Lsm12, Chrna9, Fabp4, Tmbim4, Dsg4, Rbpms, Nek8, Ms4a3,
SLFN12L, SLCO1B3, Hgd, Npm3, Lcn2, Tbc1d25, Ciita, Ppara, Cd3g, Fbxl7, Slc6a12, Klkb1, Axin2, Or52h1, Gabrr2, Minpp1, Or13j1, OR1S1, Casp2, Tlcd2, Or2v2, Usp51, Cxxc4, Oplah, Slc6a13,
Dclre1c, Samd11, Fgfr3, Cdk2, Nr1h3, Or4q3, Or4n5, Pyroxd2, Crybb3, Cyth4, Tes, Or56a3, Dennd4c, Nedd9, LOC102723903, Krt6b, Tex11, Pms1, Nherf4, Actbl2, Gdf15, Angpt4, Fam180a, OR5J2, Rptn,
Rgs13, Krtap15-1, Stx3, Pla2g1b, Fgfrl1, C17ORF53, Vezf1, Slc14a2, ZNF558, Sox14, Npc1l1, Lef1, Tiprl, Nt5c2, Prg2, Serpinb12, Fcgbp, Mrgprx3-ps, Tpd52l1, C10ORF128, Cdh19, Prss27, Or9a2, Pde3a, Cidea,
Rnf111, Nkg7, Mrc1, Lpxn, Lcn6, Neurog2, Pigc, Gtf3a, Cop1, Lims1, Cercam, Or6n1, Col1a1, Nfkb2, Sycp2, Kif6, Phldb2, Spopl, Chrnb3, Lrfn3, Hpx, Serpina11, Otub2, Hnf4g, Twist2,
Pigv, Meox2, Sgcg, Ppp1r35, Angptl7, Acer3, Prss45, Hyal4, Catsperb, Gnb1l, Ogg1, Slc2a2, Ube2t, Pkhd1l1, Celsr1, Cd209b, Ms4a8a, Dnajc5g, Cecr2, Ugt3a1, CYP2C9, Abcc4, Clec4g, ZNF780B, Mei4,
Prkag3, LOC102723899, Map2k2, Zfpm2, Qrich2, Zfp846, Kat2b, Btla, Sox6, Prps1l1, Amhr2, Elmod2, Casp8, Slc6a20b, Igfals, Gfer, ZNF726, Serpina7, Thbd, Lyz1, Or51i2, Tigd2, Tktl2, Atp7b, Ddo,
Pfkfb1

Down-regulated or lower (300):
Hsd17b13, Lig1, Gtf3c6, Tmeff1, Mcrs1, Arhgdia, Ikbkb, Rps19, Rnf115, Nvl, Ddah2, Foxb1, Slc5a3, Kdg4, Slc41a3, Ascc2, Smg5, Prelid3b, Saa1, Cntn1, Gtf2h2, C6ORF203, Txndc5, Slbp, Kcnv2,
C17ORF70, Mpnd, Pglyrp2, Dlx1, Prmt3, Epm2aip1, Abhd3, Slc35b2, Hsd3b7, Kctd9, Abcd4, Adcy5, Use1, mt-Nd3, Bbs7, Slc33a1, Oma1, Crat, Pttg1ip, Lcmt1, Mapre1, Nfkbie, Ppcs, Vps54, Tbrg4,
Scarb1, Rnps1, Olfml2b, Aff3, Fis1, Aldh18a1, Crtc2, Pfdn2, Fabp5, Tmem9b, Mrps12, Marchf2, Haus8, Fam162a, Cacng4, Eno4, C14ORF37, Cotl1, Utp6, Dnajb4, Thoc3, Gtf3c2, P4ha2, Riox2, Lgals8,
Atp5pb, Pik3r4, Coq8b, Cdc42ep1, Ift52, Capza1, Acads, Suv39h2, Zfp654, Abhd2, Pak3, Plbd1, Cbx5, Cyp51, Kifc1, Tbck, Frmd4a, Pcmtd1, Spryd4, Cltb, Clptm1l, B3gnt8, Tmem184b, Comtd1, Odf2l,
Plekha1, Hax1, Snrnp27, Vat1, Vps37a, Naa16, Rabl2, Phkb, Hlcs, Rbm11, Impa2, Poc5, Cmtm4, Ints1, Lmbrd1, Retreg1, Cops8, Nudt21, Bcl2l2, Als2, Dad1, Cd8b1, Cs, Ube2v1, Mical2,
Gtf3c5, Paics, Mrpl20, Sdf2, Galnt11, Ipo13, Mrps18b, Arhgap36, Bfar, Cant1, Zmat5, Zdhhc20, Arhgdig, Tead2, L2hgdh, Ccdc137, Rexo2, Ndufaf1, Eif2b4, Dhrs7, Gstz1, Larp1, Cisd2, Mapkap1, Ostc,
Ftsj3, Dbnl, Ercc4, Rala, Hes3, Tfpt, Bag2, Pofut2, Tfcp2, Jam2, Klhl15, Edf1, Fzr1, C15ORF57, Idnk, Vps37c, Get1, Fhad1, Bid, Trmt5, Rad54l, Alg2, Fbxo8, Zfp521, Gls,
Abhd16a, NAT6, Stc1, Gmfb, Pnpo, Gpr137, Dhrs11, C19ORF47, Rcsd1, Mrps28, Cfap68, Adi1, Agfg2, Sf3a1, Lmo7, Srbd1, Osbpl6, Jkamp, Evi2b, Dtnbp1, Gpr85, Ankmy2, C1qbp, Adrm1, Proz,
Ndufb8, Polr2b, Rin2, Pcdh17, Manbal, Setd5, Crh, Krtcap2, Tmlhe, Xrcc6, Usp16, Tmed4, Vkorc1l1, Polr3c, Scnn1g, Slc4a8, Rpl18a, Ptgr2, Usp48, Eif2s1, Gfi1b, Sfrp2, Dnaja4, Trappc2l, Nit2,
Glo1, Rfk, Rpn1, Tcta, Bbox1, Cpsf3, Apom, Ncstn, Copa, Tbxas1, Col4a2, Vps72, Mrps2, Omg, Slc26a8, Kti12, Heatr1, Zdhhc5, Fbxl4, Slc16a4, Fdps, Ilkap, Dgkq, Zfp410, Mrpl32,
Trappc5, Mrps22, Mrpl12, Gng11, Cnot1, Sh3glb2, Anln, Snrpd2, Enox2, Terf1, Nucb2, Tmem186, Uckl1, Uso1, Pex5, Nol3, Negr1, Mef2b, Lag3, Eps15l1, Tmem147, Syt4, Pdgfa, Cd99l2, Mapk9,
Gmps, Comt, Atp11b, Yap1, Akap8, Osgin1, Rps12, Dlk1, Mettl6, Hdac6, Mrps23, Fkbp3, Tppp3, Chchd5, Cdc34, Pllp, Eif4a3, Arf3, Nol12, C3ORF38, Scand1, Sbno1, Rps13, Dhcr7, Noc3l

Gene list: superficial gray layer of SC
